Relations of Homo sapiens USP29 in curated interaction databases, through Pathway Commons

USP29 interacts with CCAR2 (BioGRID) [PMID 35913115]; CGAS (BioGRID) [PMID 32457395]; CLSPN (BioGRID) [PMID 24632611]; CTDSP1 (BioGRID) [PMID 32973332]; CTDSP2 (BioGRID) [PMID 32973332]; CTDSPL (BioGRID) [PMID 32973332]; CTNNB1 (BioGRID) [PMID 30323974]; CTSB (IntAct/BioGRID) [PMID 19615732]; EPAS1 (BioGRID) [PMID 32461361]; HIF1A (BioGRID) [PMID 34272356, 34601505]; HRAS (BioGRID) [PMID 30655611]; KMT5A (BioGRID) [PMID 36010569]; MAVS (BioGRID) [PMID 30410068]; MYC (BioGRID) [PMID 34601505]; NFE2L2 (BioGRID) [PMID 34562326]; RFWD3 (BioGRID) [PMID 33961781]; SNAI1 (BioGRID) [PMID 31911859, 32973332]; TP53 (IntAct/BioGRID) [PMID 21285945]; VIRMA (BioGRID) [PMID 36373629]; ZEB1 (BioGRID) [PMID 29119051].